GO term: keratinocyte migration
Species: Rattus norvegicus
Database: Gene Ontology annotations
Description: The directed movement of a keratinocyte, epidermal cells which synthesize keratin, from one site to another.
Identifier: GO:0051546
Parent terms: is a epithelial cell migration
Aspect: biological process
Evidence codes: IEA electronic annotation; ISO sequence orthology

Genes annotated directly (6):
- Fermt1 (FERM domain containing kindlin 1): involved in, IEA; ISO
- Krt16 (keratin 16): involved in, ISO
- Krt2 (keratin 2): involved in, ISO
- Lrg1 (leucine-rich alpha-2-glycoprotein 1): acts upstream of, ISO
- Ltb4r2 (leukotriene B4 receptor 2): acts upstream of or within, ISO
- Ppard (peroxisome proliferator-activated receptor delta): acts upstream of or within, ISO
